microRNA set: Hdac3
Species: Mus musculus
Database: miEAA, miRTarBase mature

microRNAs (1):
mmu-miR-384-3p
